Aneurysm of ascending aorta
Homo sapiens, DisGeNET, all sources

UMLS: C0856747
Class: Disease or Syndrome

Score 0.1 to 0.3 (17):
FBN1 COL3A1 ROBO4 ACTA2 COL1A1 COL5A1 COL5A2 FMR1 HLA-B IL12B LMNA MLX TGFBR1 TGFBR2 MED12 ZMPSTE24 FBLN5

Score below 0.1, mostly text-mined (17):
NOTCH1 AGTR2 ANGPT2 VPS51 NKX2-5 EGF GCG SMAD4 SMAD6 MAS1 MFAP4 MMP2 MMP9 SPP1 TGFBI EFEMP2 MIR145
